Organism: Homo sapiens
Source: Harmonizome dataset GeneRIF Biological Term Annotations
Set type: biological term
Association: gene-biological term associations from literature-supported statements describing functions of genes
Measurement: association by literature curation

Genes (12):
ARNT2, GRB7, RXRA, RARA, NPAS4, EMSY, HHEX, ETV6, ERN1, S100B, NFKB1, AGER

Gene list: dimerisation
